MP_ABNORMAL_BONE_MARROW_CAVITY_SIZE
Mus musculus, MSigDB 2026.2.Mm, Mammalian Phenotype Ontology

any anomaly in the size of the bone marrow cavity

Exact source: MP:0014609

Members (8):
Lgals3, Ezh2, Stim1, Rin3, Ppib, Gja1, Mir188, Tnfsf11
